Organism: Homo sapiens
Source: Harmonizome dataset GO Biological Process Annotations 2025
Set type: biological process
Association: gene-biological process associations from curated gene annotations
Measurement: association by literature curation

Genes (292):
SNRNP40, SYNCRIP, NOL3, KARS1, EXOSC3, FASTKD4, TSEN54, LSM3, U2AF1, EXOSC6, WDR74, PABPN1, DNTTIP2, RNASEL, CELF3, SRSF7, SNRPG, METTL5, LIN28B, POP7, VIRMA, PIH1D1, WT1, CPSF6, FASTK,
LUC7L3, RBPMS, RNPC3, BICD1, RPS19, SON, SPPL2A, NVL, EXOSC10, RPP21, PPARGC1A, DHX16, USB1, YJU2, PRPF3, INTS14, UTP15, RBMS1, RPL14, SRRM4, KHSRP, TRMT61B, INTS12, RP9, RPL27,
PABPC4, ZCCHC8, DDX10, INTS5, FBL, INTS1, MRTO4, RRP7A, SLU7, ZC3H13, PRPF18, RPL26, SRPK2, TENT4A, TMT1A, DDX47, RBM3, ZNF830, NOP56, HNRNPR, SF3B1, FTO, METTL3, ADAR, NRDE2,
M1AP, LSM4, CELF1, REXO4, SF3B3, DDX27, SRSF9, PPIG, INTS11, FARS2, ACIN1, PRPF4, ADARB1, RNPS1, TENT2, NOP58, HNRNPA2B1, RSRC1, TSEN34, SF3B4, EXOSC4, ZCRB1, DKC1, PIN4, DIS3L,
MBNL1, NCBP1, SNRNP35, INTS13, NSUN2, PRKCA, DDX17, CDK12, THG1L, EXOSC2, TRMT6, CMTR1, HNRNPH3, MTPAP, SFPQ, TSEN2, MYG1, MRM2, DHX8, TUT1, NLRP2B, TCERG1, SRSF1, LIN28A, TRMT10C,
EXOSC8, DDX39B, RPS7, EXOSC1, WDR55, SF3B2, USP39, RBM6, SBDS, CHD8, RBM8A, SCAF11, NUFIP1, FASTKD1, LSM5, XRN2, BYSL, SF3A3, ELAVL4, RRAGC, NOC4L, ADAT1, RPL7, RPS27, HNRNPDL,
SRPK1, INTS10, DDX23, NOP53, PELP1, NOL8, DDX49, RPS24, LSM6, RPS28, NOLC1, H2AB2, DIS3, EXOSC7, PPP1R9B, NOVA1, KIN, IMP4, NCBP2, PCIF1, EMG1, TNFAIP8L2-SCNM1, RBMS2, SSB, SNRNP48,
SF3A2, WDR36, TENT4B, DDX54, RBM4, ATXN1, SNRNP25, SNRPN, RPP30, RNGTT, FASTKD2, YJU2B, IVNS1ABP, WDR18, SNRPB, DHX15, NOP2, HNRNPL, MPHOSPH10, ADARB2, RRP9, TUT4, HNRNPU, TARDBP, RBM39,
PRMT1, PRMT9, HNRNPF, ZRSR2, NUDT21, AARS1, UTP20, H2AB1, SNRPA1, CSTF3, PDCD7, INTS3, RPS16, MRM1, INTS7, SMU1, NOB1, INTS9, SNRPD3, ADAD1, ISG20, SRRM1, CBLL1, AEN, SRSF4,
INTS6, FASTKD5, METTL14, MRM3, ZMAT5, PIH1D2, PARN, RPS15, SNRPD2, DDX20, HNRNPD, MTREX, RPL11, CCAR2, BCAS2, WTAP, METTL16, DUSP11, NOL6, EXOSC5, RPS17, INTS4, ISG20L2, MAGOHB, EBNA1BP2,
DEDD2, AKAP8L, RPL5, PRPF8, SF3A1, EXOSC9, SRSF5, DTWD2, ADAD2, RPS25, PYDC1, HNRNPH1, HNRNPUL1, CELF2, RRP36, ESF1, HNRNPC, LYAR, WBP4, HNRNPA0, TFIP11, INTS2, DCAF13, TUT7, FUS,
PRPF6, TRMT61A, INTS8, RPS6, U2AF2, PES1, LAS1L, FASTKD3, HNRNPK, NOP14, RBM5, RPL35A, GEMIN2, ARVCF, SNRPF, SETX, LSM1

Gene set: RNA processing
Any process involved in the conversion of one or more primary RNA transcripts into one or more mature RNA molecules. (Gene Ontology, GO_0006396)
Link: http://amigo.geneontology.org/amigo/term/GO:0006396
